DrugBank Drug Targets
Organism: Homo sapiens
Source: Harmonizome
Sets of proteins targeted by drugs by manual literature curation

## [{2-bromo-4-[(2R)-3-oxo-2,3-diphenylpropyl]phenyl}(difluoro)methyl]phosphonic acid
Genes: PTPN1

## cyclic 3',5'-thymidine monophosphate
Genes: NT5M

## Ethyl Oxo(Piperidin-1-Yl)Acetate
A N-acylpiperidine that has formula C9H15NO3. (Chemical Entities of Biological Interest Ontology, CHEBI_42150)
Genes: PPIA

## 2-Deoxy-2,3-Dehydro-N-Acetyl-Neuraminic Acid
A N-acetylneuraminic acid that has formula C11H17NO8. (Chemical Entities of Biological Interest Ontology, CHEBI_28062)
Genes: NEU2

## 1-Methyl-2-Oxy-5,5-Dimethyl Pyrrolidine
Genes: REN

## 1-tert-butyl-3-(3-methylbenzyl)-1H-pyrazolo[3,4-d]pyrimidin-4-amine
Genes: CAMK2G

## 3,6-DIAMINO-5-CYANO-4-(4-ETHOXYPHENYL)THIENO[2,3-B]PYRIDINE-2-CARBOXAMIDE
Genes: HSP90AA1

## OSI-930
Genes: FLT1, KIT

## Heparin Disaccharide Iii-S
Genes: CCL5

## 2-[(2-Oxo-2-Piperidin-1-Ylethyl)Thio]-6-(Trifluoromethyl)Pyrimidin-4(1h)-One
Genes: FABP4

## O-Benzylsulfonyl-Serine
Genes: PRSS2

## Coenzyme a Persulfide
Genes: IVD

## 6-[(Z)-Amino(Imino)Methyl]-N-[4-(Aminomethyl)Phenyl]-4-(Pyrimidin-2-Ylamino)-2-Naphthamide
Genes: PLAU

## N-(4-chlorophenyl)-2-[(pyridin-4-ylmethyl)amino]benzamide
Genes: FLT1

## PHENYLALANYLAMINODI(ETHYLOXY)ETHYL BENZENESULFONAMIDEAMINOCARBONYLBENZENESULFONAMIDE
Genes: CA2

## 6-(2,6-DICHLOROPHENYL)-2-{[3-(HYDROXYMETHYL)PHENYL]AMINO}-8-METHYLPYRIDO[2,3-D]PYRIMIDIN-7(8H)-ONE
Genes: ABL1

## 2-{4-[5-(4-chlorophenyl)-4-pyrimidin-4-yl-1H-pyrazol-3-yl]piperidin-1-yl}-2-oxoethanol
Genes: MAPK14

## 4-(2-aminoethoxy)-N-(3-chloro-5-piperidin-1-ylphenyl)-3,5-dimethylbenzamide
Genes: PLAU

## 1-Tert-Butyl-3-(4-Chloro-Phenyl)-1h-Pyrazolo[3,4-D]Pyrimidin-4-Ylamine
Genes: LCK, LYN, SRC

## 99mTc-ciprofloxacin
Genes: TOP2B

## [1-(4-Fluorobenzyl)Cyclobutyl]Methyl (1s)-1-[Oxo(1h-Pyrazol-5-Ylamino)Acetyl]Pentylcarbamate
Genes: CTSK

## (3,3-dimethylpiperidin-1-yl)(6-(3-fluoro-4-methylphenyl)pyridin-2-yl)methanone
Genes: HSD11B1

## [[CYCLOHEXANESULFONYL-GLYCYL]-3[PYRIDIN-4-YL-AMINOMETHYL]ALANYL]PIPERIDINE
A pyridinium salt that has formula C22H36N5O4S. (Chemical Entities of Biological Interest Ontology, CHEBI_43368)
Genes: F2

## 4-{2,4-Bis[(3-Nitrobenzoyl)Amino]Phenoxy}Phthalic Acid
Genes: PYGM

## 2-[(PHENYLSULFONYL)AMINO]-5,6,7,8-TETRAHYDRONAPHTHALENE-1-CARBOXYLIC ACID
Genes: METAP2

## 3-(Benzyloxy)Pyridin-2-Amine
Genes: LTA4H, MAPK14

## 2-amino-5-[3-(1-ethyl-1H-pyrazol-5-yl)-1H-pyrrolo[2,3-b]pyridin-5-yl]-N,N-dimethylbenzamide
Genes: ABL1

## N-Acetyl-N'-Beta-D-Glucopyranosyl Urea
Genes: PYGM

## D-phenylalanyl-N-[(1S)-4-{[amino(iminio)methyl]amino}-1-(chloroacetyl)butyl]-L-prolinamide
Genes: F2

## N-{(3S,4S)-4-[(6-AMINO-4-METHYLPYRIDIN-2-YL)METHYL]PYRROLIDIN-3-YL}-N'-(4-CHLOROBENZYL)ETHANE-1,2-DIAMINE
Genes: NOS1, NOS3

